EBF2 (EBF transcription factor 2)
Homo sapiens, ChEA3 tissue library, lung

Content: genes co-expressed with the factor in samples of this tissue

Co-expressed genes (300):
PI16 ABCA9 CILP MFAP5 AQP7 ABCA10 PLIN1 RGMA LRTM3 FOXD4L5 ASPA ADAMTS4 SPATA31E2P CDC27P1 CT476828.21 CT476828.5 USP17L7 PCDH15 GLIPR1L2 ZAN UTS2B DNAH8 C4BPB IGFL4 SLC22A8
RP11-402K9.1 DUX4L26 LINC02898 NWD2 ANKRD20A8P NEGR1 USP17L6P REDIC1 OR4A14P EYS CACNB4 SCART1 STARD8 ANKLE1 TECRL DUX4L19 RPL3L GRIN2B HTRA4 ZNF670-ZNF695 CT476828.20 VIT LDHAL6CP RGSL1 EFCAB3
EPPIN TBC1D29P LRRTM4 RP11-9J18.1 DNM1P46 ABCC12 RP1-76C18.1 GOLGA8J CRYBB2P1 DYNAP RAB6C-AS1 RP11-74M13.4 RP11-526A4.1 USP17L11 GADL1 EPS15P1 ABCC9 SFRP2 TBC1D32 AC008072.1 TTC7B PATE4 TPTE2P2 ZNF37BP TCP10L3
FAM153B RP11-574M7.1 RP11-290L7.5 TCAF2 RP11-308D16.2 PLIN4 RP11-47I22.4 GHR GSTM2 ACSM2A TOPAZ1 GYG2P1 FAM135B INO80C LINC00680 RP11-307A17.2 AC008565.1 CAPS2 USH2A GSG1 ANKRD20A3P AQP12B C18orf63 SLC22A25 AP002962.1
TTC34 L2HGDH RDH16 IGF1 ZNF423 TEX9 KCNB1 BBS5 ZDHHC15 CDH8 CDC27P3 GALR1 LVRN AL023806.1 ZSCAN30 HTN1 MGAT4C MROH7 DLGAP2 APOL4 ZNF519 ZNF705G CYB5R5 NXNL2 SHC4
CPN2 CECR7 ADAM7 MTCO1P1 CFAP69 FAM221A UNC80 RP11-153M7.3 GABRG3 AC105342.1 FAM47E SULT1C5P PGBD2 RP11-203I2.2 OR11A1 PLA2G2A MYLK3 RP5-1063M23.3 XKR4 GOLGA8CP ZKSCAN3 HTN3 ZC3H11D KLF8 ZNF471
RP11-536C10.3 DCHS2 POTEC WTIP CYP46A1 COL28A1 CES3 CCDC169 GABRR3 AC009299.4 ANKRD30BP2 MCF2L2 PDZD9 SEPTIN14 MS4A4E CHP2 CCDC30 NIBAN3 CCDC122 ADH4 MPPED2 RP5-1000K24.2 RP11-726G1.1 PDE6A CYB5R4
EFCAB6 SKINT1L SLCO1A2 PCDHA4 CYP2E1 ZNF493 CCDC125 SPP2 DPY19L2P2 XRCC2 KLHL33 OR7E94P REXO1L1P STK33 RP11-749H20.3 HERC2P8 SCN10A NAPG SLC6A5 PGM5P2 HERC2P5 GNRHR2 DELEC1 UGGT2 TCTN1
GOLGA6A RP11-321E2.2 AC079355.1 PARP15 RP11-192H23.4 RP1L1 MED9 ALG11 ADAMTSL3 DNM1P34 KIR3DX1 C4orf36 GOLGA8K SLC22A2 GPR179 FRRS1L USP6 SPTLC3 SERPINA10 CCDC148 TUBB8 DCC CTC-281F24.3 ZNF506 DUX4L16
OPRM1 POU6F2 MTRFR ACOT11 TRARG1 SCD5 ASB3 GOLGA8F KATNAL2 FAM90A24 RP11-10O17.1 TMEM182 IYD PKD1L1 SLC18A1 CLN5 GTF2IP13 BCO2 SPATA6L SLC2A5 TMEM212 LPA AC008132.13 MYORG CFAP92
ATP10B PACRGL PLXDC1 SV2C FBXO24 CPNE6 SLC14A2 RP11-169L17.3 ZNF793 XKR9 DUX4L18 ERVW-1 ROCK1P1 HRG CHMP1B2P HLA-L FAM90A12 RP11-432M8.5 KCNC4 ZNF445 RPS6KA5 C12orf60 AL354822.1 ACSM2B CIDEA
BTBD19 SPINK9 CHRM5 ZFPM2 PEAK1 RP11-15B24.5 TPH2 CXCL12 FBXO15 ZNF429 CYSLTR1 MTARC1 ASB4 CSMD2 SMIM21 FAM228B STK3 KIF6 STRC RP1-274L7.4 FGF13 ABAT HELB SLC35E3 EPB41L4A
